NEK2 (NIMA related kinase 2)
Homo sapiens, KEA3, Cheng.PPI library

Content: binding partners compiled by Cheng and colleagues

Interacting proteins (22):
CCDC85A, CDC27, CEP250, CHGA, CLEC4C, DCTN1, EIF4A2, GIT1, IFT140, IMMT, MAD1L1, MAPK1, NDC80, NEK11, PDE4DIP, PPP1CA, PPP1CC, PPP1R2, RHOB, SPTBN4, TCF25, TPM3
